Disease: gallbladder neoplasm
Species: Homo sapiens
Database: DisGeNET, curated associations
UMLS: C0016978
Class: Neoplastic Process

Associated genes (11):
- TP53 (tumor protein p53): score 0.33; CTD; 2 papers
- ERBB2 (erb-b2 receptor tyrosine kinase 2): score 0.31; CTD; 1 papers
- KRAS (KRas proto-oncogene, GTPase): score 0.31; CTD; 1 papers
- KEAP1 (kelch like ECH associated protein 1): score 0.31; CTD; 1 papers
- BCL2 (BCL2 apoptosis regulator): score 0.30; CTD; 1 papers
- CCKAR (cholecystokinin A receptor): score 0.30; CTD; 1 papers
- EGFR (epidermal growth factor receptor): score 0.30; CTD; 1 papers
- ERBB3 (erb-b2 receptor tyrosine kinase 3): score 0.30; CTD; 1 papers
- ERBB4 (erb-b2 receptor tyrosine kinase 4): score 0.30; CTD; 1 papers
- UCHL1 (ubiquitin C-terminal hydrolase L1): score 0.30; CTD; 1 papers
- CCAT1 (colon cancer associated transcript 1): score 0.30; CTD; 1 papers
